Organism: Danio rerio
Source: Alliance of Genome Resources disease annotations
Evidence codes: IEA electronic annotation

Associated genes (2):
- col2a1a (collagen, type II, alpha 1a): implicated via orthology, IEA based on COL2A1 (Hsa)
- col2a1b (collagen, type II, alpha 1b): implicated via orthology, IEA based on COL2A1 (Hsa)

Disease: Torrance type platyspondylic dysplasia
An osteochondrodysplasia characterized by decreased ossification of the skull base, disc-like platyspondyly, short thin ribs, hypoplastic pelvis with wide sacrosciatic notches and flat acetabular roof, and short tubular long bones with metaphyseal cupping that has material basis in heterozygous mutation in the COL2A1 gene on chromosome 12q13.11.
Identifier: DOID:0111508
Synonyms: lethal short-limbed platyspondylic dwarfism, Torrance type; lethal skeletal dysplasia; Platyspondylic Chondrodysplasia, Torrance-Luton Type; platyspondylic dysplasia, Torrance-Luton type; Platyspondylic Lethal Skeletal Dysplasia, Torrance Type; Platyspondylic Skeletal Dysplasia, Torrance Type
Parent terms: is a thanatophoric dysplasia
